Organism: Homo sapiens
Source: Harmonizome dataset HMDB Metabolites of Enzymes
Set type: metabolite
Association: protein-metabolite associations by manual literature curation
Measurement: association by literature curation

Genes (34):
APOA1, APOA4, APOA5, APOB, APOC3, APOE, CD36, CEL, CES1, CETP, CPT1A, CPT1B, CPT2, DGAT1, DGAT2, LIPA, LIPC, LIPE, LIPF, LIPG, LPL, MGLL, MOGAT1, MOGAT2, MOGAT3,
MTTP, P4HB, PLB1, PNLIP, PNLIPRP1, PNLIPRP2, PNPLA3, PNPLA4, SLC27A1

Gene set: TG(18:0/20:5(5Z,8Z,11Z,14Z,17Z)/18:1(11Z))
Link: http://www.hmdb.ca/metabolites/HMDB45376
